gonadotropin secretion
Gallus gallus, Gene Ontology annotations

The regulated release of a gonadotropin, any hormone that stimulates the gonads, especially follicle-stimulating hormone and luteinizing hormone.

Identifier: GO:0032274
Synonyms: gonadotrophin secretion
Parent terms: is a hormone secretion
Child terms with annotated genes: luteinizing hormone secretion (2); follicle-stimulating hormone secretion (1)
Aspect: biological process
Evidence codes: IEA electronic annotation

Genes annotated directly (1):
- FAM129B (family with sequence similarity 129 member B): involved in, IEA

Further genes annotated to more specific terms (2):
GNRH1 TBX3
